Floppy
Homo sapiens, DisGeNET, all sources

UMLS: C0857516
Class: Sign or Symptom

Score below 0.1, mostly text-mined (7):
- CCN2 (cellular communication network factor 2)
- FLNA (filamin A)
- SMAD2 (SMAD family member 2)
- OMP (olfactory marker protein)
- SLC16A2 (solute carrier family 16 member 2)
- TGFB1 (transforming growth factor beta 1)
- TIMP1 (TIMP metallopeptidase inhibitor 1)
